positive regulation of transforming growth factor beta receptor signaling pathway
Sus scrofa, Gene Ontology annotations

Any process that activates or increases the frequency, rate or extent of TGF-beta receptor signaling pathway activity.

Identifier: GO:0030511
Synonyms: positive regulation of TGF-beta receptor signaling pathway; positive regulation of TGFbeta receptor signaling pathway; positive regulation of transforming growth factor beta receptor signalling pathway; up regulation of transforming growth factor beta receptor signaling pathway; up-regulation of transforming growth factor beta receptor signaling pathway; upregulation of transforming growth factor beta receptor signaling pathway
Parent terms: is a regulation of transforming growth factor beta receptor signaling pathway; is a positive regulation of transmembrane receptor protein serine/threonine kinase signaling pathway; is a positive regulation of cellular response to transforming growth factor beta stimulus
Regulates: positively regulates transforming growth factor beta receptor signaling pathway
Aspect: biological process
Evidence codes: IBA biological aspect of ancestor; IEA electronic annotation

Genes annotated directly (2):
- FLCN (folliculin): involved in, IBA
- SDCBP (syndecan binding protein): involved in, IBA

Genes annotated directly: involved in, IEA (14):
CREBBP THBS1 STK11 GIPC1 FERMT1 SMAD4 CDKN1C ING2 EP300 MYOCD SNW1 NRROS HIPK2 MEN1
